eRF1 methyltransferase complex
Schizosaccharomyces pombe, Gene Ontology annotations

A protein complex required for the methylation of a glutamine (Gln) residue in the protein release factor eRF1. In S. cerevisiae, this complex consists of at least Trm112p and Mtq2p.

Identifier: GO:0035657
Synonyms: eRF1 MTase complex
Parent terms: is a methyltransferase complex
Aspect: cellular component
Evidence codes: IBA biological aspect of ancestor; ISO sequence orthology

Genes annotated directly (2):
- trm112 (methyltransferase complex regulatory subunit Trm112): part of, ISO
- mtq2 (eRF1 methyltransferase Mtq2): part of, IBA
